Organism: Homo sapiens
Source: ChEA3 tissue library, all tissues
Content: genes co-expressed with the factor in samples of this tissue

Co-expressed genes (300):
NR2F2, NLGN2, NCAM1, VANGL2, MARCKSL1, MEOX2, CACNA1G, AUTS2, GFY, FZD1, CADM4, STOX2, TMTC2, MAGED4B, POU3F2, SRGAP3, CACNG7, SOSTDC1, EPHB2, POU3F4, LRRN2, C14orf132, MAB21L1, CDK5R1, NSG2,
BRSK2, CTNND2, ONECUT2, DCX, CNTFR, RBFOX2, SERTAD4, BASP1, SCN4B, LHX9, DRAXIN, SDK2, SOX2, AGAP1, NFATC4, C1QL4, SEPTIN3, KIF1B, B4GALNT4, FZD10, DCHS1, POU4F2, PTPRS, MAPT, MID1,
GAP43, SBK1, DCAF7, FZD3, TSPAN11, CRMP1, THSD7A, MAP2, DKK2, MAP6, IGDCC3, WIF1, RGS8, GTF2IP1, DPYSL5, APLP1, TUBB2B, PTMS, ADGRL3, LSAMP, MEX3A, SORCS2, SYT11, RGMA, POU3F3,
EPHA5, ECEL1, TTYH1, NPAS3, MN1, DYNC1LI2, WLS, ZFHX4, DCLK2, DTX3, HOXD10, MAGED1, ADGRB2, EDNRA, ABI2, CELF3, NKAIN1, ARHGAP33, CLIP3, RP1-315G1.1, KCNQ2, TRIL, SOX4, FGF11, CSRNP3,
ZNF423, TNPO2, FAM168A, GDI1, PRRC2B, SOX1, CTNNA2, CSNK1E, SIX1, COL4A5, FAT4, ABAT, DCLK1, SLIT1, NRXN2, ARNT2, ZNF532, ANKRD13B, NYAP1, ARHGAP21, AC009336.19, NREP, TAGLN3, TSPAN18, RFX4,
ATAT1, EPHA3, PCDH19, DTX4, SSBP3, GPM6B, ADGRL1, HES1, SLC16A2, SHC3, NBPF25P, TNFRSF19, PTPRD, MEIS3, CRB2, ENC1, FAM171A2, NKAIN4, RUFY3, CAMK2N2, EBF3, RTL8C, LRCH2, SOX3, CELF4,
IGLON5, ZIC1, CELSR2, RP11-493G17.4, CDH2, CDO1, WASF3, GNAO1, EVX2, NEO1, DPYSL3, PCGF2, DPYSL4, DNER, LRRC4B, MACROH2A2, HES5, EBF1, ELAVL3, PHF21B, BOC, ZFTA, SDC3, FRMD4A, RTN4,
TMSB15A, MATCAP1, BCL9, RCOR2, MEGF8, CUX2, HES6, SLC35E2B, PNMA5, NRN1, GLI3, SCRN1, NELL2, KCNN1, GPC2, SHC2, NECAB2, CSPG5, PIANP, RP11-216N14.5, ZNF428, RIPPLY3, ATP1B2, TENM2, KIF21B,
ZNF521, GPM6A, TLE1, MSANTD3-TMEFF1, GPRIN1, HSPA12A, UBTD2, SCN3A, EPB41L1, LLGL1, SAMD14, TNRC6C, TGFB2, SEMA5B, TMEM132C, GABBR1, EPHA7, FGD1, SLIT2, MTCL2, CCNI, EFS, BEX3, TMEM47, MVB12B,
APBA2, PRRT2, ZSCAN18, PALM, NFASC, HTR2C, TCF7L2, NCAN, ARHGEF40, ZNF704, HOXD9, RP11-760D2.13, ATP9A, KIAA1549, SOX12, SRRM4, ANKRD36BP1, DACH1, ZNF618, FGFBP3, CLASP2, CADM3, RAB6B, TCAF1, SRCIN1,
BRSK1, PMCH, SLC22A17, USP11, PDZD4, GSK3B, FMN2, KIF1A, ATN1, QKI, CTIF, THBS3, TUBA1A, CNTNAP1, COL5A2, SEZ6L2, GNB1, CBARP, GPR173, ST8SIA2, CPT1C, PLPPR3, NMNAT2, SYNPR, MGAT3,
NLGN3, RAB3C, APC2, MAPK8IP2, AKAP6, FGFR2, CCDC184, DLG4, VIM, STMN3, SELENON, TENM3, RP3-403A15.5, KIDINS220, ZNF462, MPDZ, TOX3, PAFAH1B1, GPSM1, GRM3, CHST1, SMARCD3, RFX3, CASK, SCN3B

Transcription factor: NR2F1 (nuclear receptor subfamily 2 group F member 1)
